# EGR3 (early growth response 3)

Organism: Homo sapiens
Source: ChEA3 tissue library, adipose
Content: genes co-expressed with the factor in samples of this tissue

Co-expressed genes (300):
NR4A1 C11orf96 NR4A2 BHLHE40 NR4A3 GPRC5A JUNB ZFP36 EGR1 PLK3 KDM6B FOSB HBEGF CSRNP1 PPP1R15A SOCS3 DUSP1 SOX10 MYC SERTAD1 IER2 MIDN NRXN1 CH507-42P11.8 SEMA4A
GADD45B SIK1 FOSL2 BCOR EGR2 RRP12 KLF4 NFKBIZ JUN ZNF331 PIM1 ADAMTS4 SLC2A3 LETM2 ATF3 CXCL2 RND1 ADAMTSL2 PPRC1 ADAMTS1 RP11-12A20.7 SLC25A25 TRIB1 MAT2A SLC25A44
C10orf53 ARID5A SRF PRKCG CLDN19 ITGB8 SBNO2 FBXW4P1 TLNRD1 SLC4A5 SGK1 DRC5 GNAO1 PRMT8 RP11-288H12.3 AC016831.6 MT1M UNC5A TSC22D2 LPO RFX2 HLA-V APOA2 RP11-391L3.5 PDE4B
SLC26A9 ETF1P2 C9orf152 HIVEP1 ACTG1P14 CTD-2036J7.1 WASF4P TAF1L AC073109.2 PPP1R15B RP3-393P12.1 PLEKHB1 TREML2 IGHV3-6 CTB-95D12.1 CHD1 CNKSR3 SLC17A4 AC007040.11 SETP6 HNRNPA3P1 TMPRSS13 SLCO2A1 MUC15 SOD2
AC136616.2 TNS4 CDH19 SLC34A2 WNT7A NTRK1 MCL1 CR1L THBD GPX6 TGFB3 SPATA2P1 C3orf36 NSG1 AC022182.2 EXOC3L4 BRPF1 RGPD1 NXPE4 WNT9A USP36 ELL2P1 TREH GRHL2 SEC14L4
SDK2 NUCLEOLINP2 RP11-34P1.1 CLCF1 AC136616.1 RRAD ATP2B3 KCTD9P5 GATA6 RP11-668G10.2 NFKBID ITPRIP KASH5 ACTG1P9 SELE C2CD4B PLSCR2 FOS DOT1L FCAR FAM163A RPL7P14 RD3 RPS16P5 RAD23BP2
RARA HNRNPA1L3 SORCS1 SNAI1 ZNF90 MAPRE1P1 ATP1A3 CHSY1 AGR3 RNF19B AC005014.5 HNRNPA3P16 RPS20P22 LGI3 PRDM16 HNRNPA3P15 RP11-153I24.5 JARID2 DUSP2 SHC1P2 KLF7P1 TTBK1 CHD5 AC007238.1 SLC6A14
TET3 GBP6 AHCYP5 POU3F2 AC005042.2 TESMIN RP11-814E24.1 JMJD6 CRISPLD2 PTMAP2 C2CD3 LRP4 AC073610.5 DYNLT4 MTND5P10 CLIC4P1 RP11-161H23.10 DRC7 RP11-486B10.4 FKBP1C RP11-382J24.2 TAC4 RP11-603K19.1 H3-3B DUSP5
RP11-400K9.2 RP11-618N24.1 TUBBP10 RP11-482L11.1 SDC4P PPP1R2P5 CTD-2313D3.1 DNAJB5 BRAFP1 PTPN2P2 PTCHD1 RP11-30P6.1 RP3-437C15.1 KCNK10 EPN3 RP11-325P15.2 RP11-177C12.4 ASTL TUBB4AP1 CYP4F2 ACTG1P17 KRT8P33 RP11-512F24.1 MYT1 PCBP2P1
CH25H GPX2 PMP2 AC005795.1 ACTBP2 TUBB8P8 ACTR3P3 H3-5 CTC-512J14.7 PARP1P1 ACTBL2 FAM8A3P POTEJ UBBP3 RP1-261D10.1 HYDIN ANKLE1 AC139143.2 RP11-384A12.1 RP11-252C24.2 TIAM2 RBM8B GRK6P1 KRT8P45 ACTBP11
CTD-2350C19.5 B3GNT2P1 POTEKP PRKAR1AP1 LARP4P RIOK3P1 HNRNPA1P46 MC2R RP11-775J23.2 DNAJA1P3 RP11-697N18.1 KRT8P24 EIF1P7 RP11-574M7.2 BZW1P1 PHF2P2 CLIC1P1 ACTG1P21 EEF1DP3 NFATC2 NUCKS1P1 DNAJA1P5 EIF1P4 SLC12A5 PSMC1P8
PFN1P10 RP11-613H2.2 RPL7P11 ICAM4 AKR1B10P2 AMD1P4 THAP12P9 SHC1P1 PKP4P1 RAB6D KLF2P3 PDCD6IPP2 SUMO4 NKD1 SAMD4B KCTD9P2 HNRNPKP3 SAR1AP1 MYL6P5 CCT5P1 AC009506.2 HNRNPA1P56 RP11-963H1.1 CREM RAP1BP1
